# familial lipoprotein lipase deficiency

Organism: Mus musculus
Source: Alliance of Genome Resources disease annotations
Evidence codes: IEA electronic annotation; TAS traceable author statement

A familial hyperlipemia characterized by a deficiency of the enzyme lipoprotein lipase and the subsequent build up of chylomicrons and increased plasma concentration of triglycerides.

Associated genes (1):
- Lpl (lipoprotein lipase): implicated, TAS (Lpl<tm1Sem>) PMID:7759497; TAS (Lpl<tm1Bres>) PMID:8675619 | implicated via orthology, IEA based on LPL (Hsa)

Further genes annotated to more specific terms (1):
Gpihbp1

Identifier: DOID:14118
Synonyms: Burger Grutz Syndrome; Burger-Grutz syndromes; C-II Anapolipoproteinemia; C-II anapolipoproteinemias; Essential Familial Hyperlipemia; essential familial hyperlipemias
Parent terms: is a autosomal recessive disease; is a familial chylomicronemia syndrome; is a Hyperlipoproteinemias
Child terms with annotated genes: familial GPIHBP1 deficiency (1)
